Relations of Homo sapiens ATG7 in curated interaction databases, through Pathway Commons

ATG7 interacts with ACBD6 (BioGRID) [PMID 33961781]; ALDH3B1 (BioGRID) [PMID 33961781]; ANAPC7 (BioGRID) [PMID 33961781]; ANKRD39 (BioGRID) [PMID 33961781]; ANP32E (BioGRID) [PMID 22863883]; AP1G2 (BioGRID) [PMID 33961781]; APEX1 (BioGRID) [PMID 28986522]; APP (BioGRID) [PMID 21832049]; ARAP3 (BioGRID) [PMID 33961781]; ARHGAP25 (IntAct/BioGRID) [PMID 26186194, 28514442, 33961781]; ATG10 (IntAct/BioGRID/HPRD) [PMID 12482611, 20562859, 26186194, 28514442, 33961781]; ATG12 (IntAct/BioGRID/HPRD) [PMID 11096062, 12482611, 20562859, 28253953]; ATG3 (IntAct/BioGRID) [PMID 11825910, 20562859, 24186333, 26043688, 28514442, 33961781]; ATP23 (IntAct/BioGRID) [PMID 28514442, 33961781]; ATP6V1C1 (BioGRID) [PMID 22863883]; ATXN7L1 (BioGRID) [PMID 33961781]; BAG3 (BioGRID) [PMID 23824909]; BRD4 (BioGRID) [PMID 32416067]; CAMKK2 (BioGRID) [PMID 33961781]; CASP2 (BioGRID) [PMID 33961781]; CASP9 (BioGRID) [PMID 24362031]; CCDC120 (BioGRID) [PMID 33961781]; CCND1 (BioGRID) [PMID 33961781]; CCP110 (BioGRID) [PMID 33961781]; CEP97 (BioGRID) [PMID 33961781].
ATG7 interacts with CLN3 (IntAct/BioGRID) [PMID 20562859]; CTC1 (BioGRID) [PMID 33961781]; CTTN (BioGRID) [PMID 22863883]; DIABLO (BioGRID) [PMID 35831314]; DLX6 (BioGRID) [PMID 33961781]; DNA2 (BioGRID) [PMID 33961781]; DNAAF10 (BioGRID) [PMID 22863883]; DNLZ (IntAct/BioGRID) [PMID 28514442]; DUSP14 (BioGRID) [PMID 33961781]; EDEM1 (BioGRID) [PMID 32423001]; EEF1D (IntAct/BioGRID) [PMID 20195357]; EIF2A (BioGRID) [PMID 33961781]; ELAVL1 (BioGRID) [PMID 30317574]; EML3 (BioGRID) [PMID 33961781]; EP300 (BioGRID) [PMID 19124466]; ERF (BioGRID) [PMID 33961781]; ESRP2 (BioGRID) [PMID 33961781]; FAM83D (BioGRID) [PMID 33961781]; FAM91A1 (BioGRID) [PMID 33961781]; FBXL18 (BioGRID) [PMID 33961781]; FBXL6 (BioGRID) [PMID 33961781]; FBXO7 (BioGRID) [PMID 33961781]; FKBP5 (IntAct/BioGRID) [PMID 28514442]; FOXO1 (BioGRID) [PMID 20543840, 22622204, 23640897, 30689742]; GABARAP (IntAct/BioGRID/HPRD) [PMID 11096062, 11890701, 16303767, 20562859, 25126726].
ATG7 interacts with GABARAPL1 (IntAct/BioGRID) [PMID 16704426, 20562859]; GABARAPL2 (IntAct/BioGRID/HPRD) [PMID 11096062, 11890701, 16303767, 20562859]; GAK (BioGRID) [PMID 33961781]; GFER (IntAct/BioGRID) [PMID 28514442, 33961781]; GPSM3 (BioGRID) [PMID 33961781]; GSDMD (BioGRID) [PMID 32597834]; GSPT1 (BioGRID) [PMID 22863883]; GSPT2 (BioGRID) [PMID 22863883]; GTF2A1 (BioGRID) [PMID 22863883]; HAUS3 (BioGRID) [PMID 33961781]; HAUS5 (BioGRID) [PMID 33961781]; HERC5 (BioGRID) [PMID 35671810]; HMGA1 (BioGRID) [PMID 35831314]; HNRNPL (BioGRID) [PMID 28611215]; HPS3 (BioGRID) [PMID 33961781]; HSP90AB1 (BioGRID) [PMID 35831314]; HSPH1 (BioGRID) [PMID 35831314]; IFT122 (BioGRID) [PMID 33961781]; IFT140 (BioGRID) [PMID 33961781]; IFT56 (BioGRID) [PMID 33961781]; IL1B (BioGRID) [PMID 32597834]; IQGAP3 (BioGRID) [PMID 33961781]; IRF2 (IntAct/BioGRID) [PMID 21903422]; KCNJ5 (IntAct/BioGRID) [PMID 28514442, 33961781]; KHDRBS2 (IntAct/BioGRID) [PMID 28514442, 33961781].
ATG7 interacts with KIAA0930 (IntAct/BioGRID) [PMID 26186194, 28514442, 33961781]; KIF23 (BioGRID) [PMID 31586073]; LARP7 (BioGRID) [PMID 35831314]; LGMN (IntAct/BioGRID) [PMID 26186194, 28514442, 33961781]; LYN (BioGRID) [PMID 27742708]; MAN2B1 (BioGRID) [PMID 22863883]; MAP1LC3A (IntAct/BioGRID) [PMID 11096062, 16303767, 20562859, 25601754, 29033323, 31857589]; MAP1LC3B (IntAct/BioGRID/HPRD) [PMID 11890701, 15355958, 16303767, 18083104, 20562859, 24023838 and 2 more]; MAP1LC3C (IntAct/BioGRID) [PMID 20562859, 31857374]; MAP1S (BioGRID) [PMID 33961781]; MAT2B (BioGRID) [PMID 22863883]; MICU2 (IntAct/BioGRID) [PMID 28514442, 33961781]; MID1IP1 (BioGRID) [PMID 33961781]; N4BP2L2 (BioGRID) [PMID 33961781]; NAA40 (IntAct/BioGRID) [PMID 28514442, 33961781]; NASP (BioGRID) [PMID 22863883]; NCAPD2 (BioGRID) [PMID 33961781]; NCAPG2 (BioGRID) [PMID 33961781]; NCKAP1 (BioGRID) [PMID 35831314]; NEDD1 (BioGRID) [PMID 33961781]; NLRP2 (BioGRID) [PMID 33961781]; NOL9 (BioGRID) [PMID 33961781]; NPRL3 (BioGRID) [PMID 33961781]; NTRK1 (BioGRID) [PMID 25921289]; P4HB (BioGRID) [PMID 35831314].
ATG7 interacts with PEX6 (BioGRID) [PMID 33961781]; PI4K2B (BioGRID) [PMID 33961781]; PIK3C2A (IntAct/BioGRID) [PMID 20562859]; PLD2 (BioGRID) [PMID 33961781]; PMVK (HPRD) [PMID 11825910]; POLA1 (BioGRID) [PMID 35831314]; POLD1 (BioGRID) [PMID 33961781]; POLR1B (BioGRID) [PMID 33961781]; PPIP5K1 (BioGRID) [PMID 33961781]; PPP2CB (BioGRID) [PMID 22863883]; PPP3CB (BioGRID) [PMID 22863883]; PRIM1 (BioGRID) [PMID 33961781]; PRIM2 (BioGRID) [PMID 33961781]; PRKCD (BioGRID) [PMID 30589566, 30690837]; PRKN (BioGRID) [PMID 35509820]; PSG1 (BioGRID) [PMID 26186194]; PSMC2 (BioGRID) [PMID 35831314]; PSMC6 (BioGRID) [PMID 35831314]; PSMD10 (BioGRID) [PMID 25905985]; PSMD11 (BioGRID) [PMID 35831314]; PSMD12 (BioGRID) [PMID 35831314]; PSMD13 (BioGRID) [PMID 35831314]; PSMD2 (BioGRID) [PMID 35831314]; RDX (BioGRID) [PMID 22863883]; RECQL4 (BioGRID) [PMID 29229926, 33961781].
ATG7 interacts with RHOBTB3 (BioGRID) [PMID 33961781]; RIPK1 (IntAct/BioGRID) [PMID 28514442, 33961781]; RLIM (BioGRID) [PMID 33961781]; RNF181 (BioGRID) [PMID 33961781]; RPL11 (BioGRID) [PMID 35271311]; RPL22 (BioGRID) [PMID 35271311]; RPL32 (BioGRID) [PMID 35271311]; RPS23 (BioGRID) [PMID 35271311]; RPS8 (BioGRID) [PMID 35271311]; RPTOR (BioGRID) [PMID 33961781]; RWDD2A (IntAct/BioGRID) [PMID 26186194, 28514442, 33961781]; RYBP (IntAct/BioGRID) [PMID 34316702]; SALL2 (BioGRID) [PMID 33961781]; SARS1 (BioGRID) [PMID 22863883]; SCYL3 (BioGRID) [PMID 33961781]; SHKBP1 (BioGRID) [PMID 33961781]; SHMT2 (BioGRID) [PMID 22863883]; SIRT1 (IntAct/DIP/BioGRID) [PMID 18296641, 31072129]; SLX4 (IntAct) [PMID 19596235]; SMC4 (BioGRID) [PMID 33961781]; SMG8 (BioGRID) [PMID 33961781]; SNX1 (BioGRID) [PMID 22863883]; SNX2 (BioGRID) [PMID 22863883]; SNX6 (BioGRID) [PMID 22863883]; SPX (BioGRID) [PMID 33961781].
ATG7 interacts with SQSTM1 (BioGRID) [PMID 22674379]; SSUH2 (BioGRID) [PMID 33961781]; STAT1 (BioGRID) [PMID 22863883]; STIL (BioGRID) [PMID 33961781]; STXBP6 (IntAct/BioGRID) [PMID 28514442, 33961781]; TANGO6 (BioGRID) [PMID 33961781]; TARDBP (IntAct) [PMID 32814053]; TBCD (BioGRID) [PMID 22863883]; TBL3 (BioGRID) [PMID 33961781]; TCF7L2 (BioGRID) [PMID 33961781]; TEDC1 (BioGRID) [PMID 33961781]; THBS1 (BioGRID) [PMID 33961781]; TIMM10 (BioGRID) [PMID 33961781]; TP53 (IntAct/DIP) [PMID 22499945]; TRIM25 (BioGRID) [PMID 29117863]; TRIM32 (BioGRID) [PMID 33961781]; TRIM67 (BioGRID) [PMID 36215168]; TRIP6 (IntAct/BioGRID) [PMID 28514442, 33961781]; TRMT1 (BioGRID) [PMID 33961781]; TTF2 (BioGRID) [PMID 33961781]; TTR (BioGRID) [PMID 33961781]; TUBA1A (BioGRID) [PMID 33961781]; TXLNB (IntAct/BioGRID) [PMID 28514442, 33961781]; UBA3 (BioGRID) [PMID 26344197]; UBA6 (BioGRID) [PMID 26344197].
ATG7 interacts with UBXN6 (BioGRID) [PMID 33961781]; UCKL1 (BioGRID) [PMID 33961781]; UGDH (BioGRID) [PMID 22863883]; UROS (BioGRID) [PMID 26186194]; USP19 (BioGRID) [PMID 33961781]; VPS13A (BioGRID) [PMID 27742708]; VPS36 (BioGRID) [PMID 22863883]; WASF2 (BioGRID) [PMID 35831314]; WDR6 (BioGRID) [PMID 33961781, 35831314]; WRAP53 (BioGRID) [PMID 33961781]; ZNF703 (BioGRID) [PMID 33961781]; ZRANB1 (BioGRID) [PMID 35944360].